Organism: Homo sapiens
Source: Enrichr library Orphanet Augmented 2021
Set type: genes associated with a disease
Resource: http://www.orphadata.org/

Genes (101):
AADAT, ACSL3, AMOTL2, ANTXR1, APBB2, ARL1, BBS7, BCAR1, BRMS1L, CALU, CAMSAP2, CAP2, CCN1, CD276, CDR2L, CFL2, CHST3, CLDN12, CLTC, CTTNBP2NL, DCBLD2, DDAH1, DDX1, DSTN, ENAH,
EPB41L1, EXD2, FAT1, FERMT2, FJX1, GCSH, GLRB, GNG12, GPR161, GPR176, GPRASP2, HACD3, HECTD2, HOMER1, HSPA12A, KCTD3, KIFBP, KITLG, LARP6, LRP11, MAGI1, MAP4, MBTPS2, MID1, MOCS2,
MORF4L2, MORN4, MPDZ, MYO1B, NCKAP1, NCS1, NGRN, NUAK1, PAIP1, PALS1, PCYOX1, PDHX, PFN2, PHKA1, PLS3, POPDC3, PPME1, PRKCI, PRRG1, PSMD1, PTPN21, RAB23, RAI14, RASSF8, RBFOX2,
RBM24, RCN1, RDX, RND3, SGCB, SMARCA1, SNX7, SPIRE1, TCAF1, TEAD1, TENM3, THAP10, TJP1, TLCD5, TMEM237, TRAM1L1, TRIM37, TSLIG3A, TTC23, TTC8, TUSC3, YAP1, YWHAE, ZBED8, ZFYVE9,
ZNF112

Gene list: Goldberg-Shprintzen megacolon syndrome ORPHA:66629
